microRNA set: ZNF148
Species: Homo sapiens
Database: miEAA, miRTarBase mature

microRNAs (53):
- hsa-miR-365a-3p
- hsa-miR-6824-3p
- hsa-miR-155-5p
- hsa-miR-27b-3p
- hsa-miR-128-3p
- hsa-miR-6764-3p
- hsa-miR-9-3p
- hsa-miR-5586-3p
- hsa-miR-4490
- hsa-miR-4693-3p
- hsa-miR-181a-5p
- hsa-miR-5692c
- hsa-let-7b-5p
- hsa-miR-6768-3p
- hsa-miR-5692a
- hsa-miR-93-5p
- hsa-miR-513a-5p
- hsa-miR-136-5p
- hsa-miR-519e-5p
- hsa-miR-4484
- hsa-miR-7976
- hsa-miR-4765
- hsa-miR-365b-3p
- hsa-miR-5680
- hsa-miR-4774-5p
- hsa-miR-3681-3p
- hsa-miR-425-5p
- hsa-miR-369-3p
- hsa-miR-320b
- hsa-miR-5692b
- hsa-miR-6775-3p
- hsa-miR-885-5p
- hsa-miR-374b-5p
- hsa-miR-186-5p
- hsa-miR-374a-5p
- hsa-miR-4429
- hsa-miR-320c
- hsa-miR-488-5p
- hsa-miR-203a-3p
- hsa-miR-514a-5p
- hsa-miR-320d
- hsa-miR-27a-3p
- hsa-miR-515-5p
- hsa-miR-6806-5p
- hsa-miR-1291
- hsa-miR-320a-3p
- hsa-miR-335-5p
- hsa-miR-618
- hsa-miR-629-3p
- hsa-miR-216a-3p
- hsa-miR-6505-5p
- hsa-miR-548an
- hsa-miR-132-3p
